Organism: Gallus gallus
Source: Gene Ontology annotations
Aspect: molecular function
Evidence codes: IBA biological aspect of ancestor; IEA electronic annotation

Genes annotated directly (1):
- PIPOX: enables, IEA; IBA

GO term: L-pipecolate oxidase activity
Catalysis of the reaction: L-pipecolate + O2 = 2,3,4,5-tetrahydropyridine-2-carboxylate + H2O2 + H+. Delta1-piperideine-6-carboxylate is also known as 2,3,4,5-tetrahydropyridine-2-carboxylate.
Identifier: GO:0050031
Parent terms: is a oxidoreductase activity, acting on the CH-NH group of donors, oxygen as acceptor
